Disease: autosomal recessive axonal Charcot-Marie-Tooth disease with vocal cord paresis
Species: Rattus norvegicus
Database: Alliance of Genome Resources disease annotations
Description: A Charcot-Marie-Tooth disease type 4 that is characterized by the absence of sensory loss with an onset age of 15 to 25 years and that has material basis in heterozygous mutation in the gene encoding heat-shock 22-kD protein-8 (HSPB8) on chromosome 12q24.
Identifier: DOID:0051028
Synonyms: Charcot-Marie-Tooth Disease Type 4A, Axonal Form; Charcot-Marie-Tooth neuropathy, axonal, with vocal cord paresis, autosomal recessive; Charcot-Marie-Tooth with vocal cord paresis; CMT2 WITH VOCAL CORD PARESIS, AUTOSOMAL RECESSIVE; NEUROPATHY, AXONAL, WITH VOCAL CORD PARESIS, AUTOSOMAL RECESSIVE
Parent terms: is a Charcot-Marie-Tooth disease type 4; is a autosomal recessive disease; is a Vocal Cord Paralysis
Evidence codes: IEA electronic annotation

Associated genes (1):
- Gdap1 (ganglioside-induced differentiation-associated-protein 1): implicated via orthology, IEA based on GDAP1 (Hsa)
